GO term: detection of yeast
Species: Rattus norvegicus
Database: Gene Ontology annotations
Description: The series of events in which a stimulus from a yeast is received and converted into a molecular signal.
Identifier: GO:0001879
Parent terms: is a response to yeast; is a detection of fungus
Aspect: biological process
Evidence codes: ISO sequence orthology

Genes annotated directly (3):
- Clec4a (C-type lectin domain family 4, member A): involved in, ISO
- Clec7a (C-type lectin domain containing 7A): acts upstream of or within, ISO | involved in, ISO
- Clec4m (C-type lectin domain family 4 member M): acts upstream of or within, ISO
